Kinase: TGFBR2 (transforming growth factor beta receptor 2)
Species: Homo sapiens
Database: KEA3, GTEx.coexp library
Content: genes co-expressed with the kinase across GTEx samples

Co-expressed genes (300):
ABCA6, ABCA9, ABI3BP, ACVR1, ACVRL1, ADAMTS12, ADAMTS15, ADAMTS2, ADAMTS5, ADCY3, ADCY4, ADGRF5, ADGRL4, ADH1B, AFAP1L1, AGTR1, AHR, AIDA, AMOTL2, ANGPTL2, ANO6, ANXA5, AOC3, APBB2, APOL3,
ARHGAP29, ARHGAP31, ARHGEF15, ARL13B, ASAP1, ASPH, ATL3, ATP11C, AXL, BICC1, BMP1, BNIP2, BTN2A3P, C1QTNF5, C1R, C1S, CALCOCO2, CALHM2, CAV1, CAV2, CAVIN1, CAVIN2, CBLB, CCDC50, CD151,
CD248, CD34, CD36, CD59, CD63, CD93, CD99, CDH5, CFD, CGGBP1, CHRDL1, CHST14, CLEC14A, CLIC2, CLIC4, CLMP, CMAHP, COL4A1, COL4A2, COL5A2, COLGALT1, CRIM1, CRK, CRTAP, CSF1,
CTDSP2, CXCL12, CYBRD1, CYGB, CYTH3, CYYR1, DAB2, DDR2, DIPK2B, DLC1, DNAJC13, DOCK11, DPYD, DSE, DTWD1, EBF1, EBF2, EBF3, ECE1, ECSCR, EFEMP2, EHD2, ELK3, EMCN, EPS8,
ERG, ESAM, ESYT1, ETS1, EVC2, EXT2, FAM124B, FAM241A, FAT4, FBLN2, FBLN5, FBN1, FBXL3, FERMT2, FGD5, FGF10, FGF7, FHIP2A, FKBP9, FNDC3B, FSTL1, FZD4, GABPA, GALNT15, GARRE1,
GGT5, GINM1, GNG11, GPX8, GSN, HDAC7, HEG1, HEXA, HEXB, HID1-AS1, HIPK3, HOXB-AS1, HSPG2, IFITM3, IL1R1, IL6ST, ITGB1, ITPRIPL2, JAK1, KCTD10, KCTD12, KDR, KIF7, KIRREL1, KLF7,
LAMA2, LAMA4, LAMB1, LAMB2, LAMC1, LAMC1-AS1, LATS2, LEPROT, LHFPL6, LIMA1, LINC01140, LINC02202, LRP1, LRRC32, LRRC8C, LRRN4CL, LYVE1, MAML2, MAN1A1, MAP7D3, MCMBP, MDFIC, MFAP3, MGAT1, MMP14,
MMRN2, MOCS1, MPZL1, MXRA8, MYCT1, MYO1C, NEDD9, NID1, NID2, NOTCH4, NPR1, NRP1, OSMR, PALM2AKAP2, PARD3B, PARVA, PCDH18, PDGFRA, PDGFRB, PEAR1, PHETA2, PICALM, PIEZO1, PIK3CA, PLOD3,
PLPP1, PLPP3, PLSCR4, PLVAP, PLXND1, PML, PODN, POGLUT3, PPARG, PRKAA1, PRKD3, PROCR, PRRX1, PRXL2C, PTPN12, PTPRB, PTPRG, PTPRM, PTTG1IP, PXDN, RAB13, RAMP2, RAP1B, RBMS1, RBMS2,
RBMS3, RECQL, RHOA, ROBO4, ROCK1, RSU1, S100A6, S1PR1, SAR1A, SEC11A, SELENON, SELP, SERPINF1, SERPING1, SH3D19, SHC1, SHE, SLC12A4, SLC25A24, SLC39A1, SLC66A1LP, SLC66A3, SLFN11, SLFN12, SLIT3,
SMAD2, SMARCE1, SNED1, SNTB2, SNX9, SP3, SPRED2, SPRY1, SRPX, SRPX2, STEAP4, STING1, STOM, STX2, SVEP1, SWAP70, SYDE1, TACC1, TBC1D2B, TCF7L1, TEK, TFPI, TGFBR3, TIE1, TIMP3,
TINAGL1, TMEM109, TMEM204, TMEM255B, TMEM35B, TMEM43, TMTC1, TMX3, TNFRSF1A, TNS2, TRAM2, TRIOBP, TSPAN4, TSSC2, TTC28, UTRN, VEGFC, VGLL3, VWF, WASHC4, WWC2, ZBTB8A, ZNF354B, ZNF366, ZNF792
